Organism: Homo sapiens
Source: miRecords validated targets

Validated targets (12):
- AGO1 (argonaute RISC component 1): PMID 20042474
- AGO2 (argonaute RISC catalytic component 2): PMID 20042474
- AGO3 (argonaute RISC catalytic component 3): PMID 20042474
- BACE1 (beta-secretase 1): PMID 18234899
- CCNE1 (cyclin E1): PMID 19688090
- CDCA4 (cell division cycle associated 4): PMID 19688090
- CDK6 (cyclin dependent kinase 6): PMID 19688090
- CRKL (CRK like proto-oncogene, adaptor protein): PMID 19688090
- DICER1 (dicer 1, ribonuclease III): PMID 21029372
- PLAG1 (PLAG1 zinc finger): PMID 19692702
- RAB1B (RAB1B, member RAS oncogene family): PMID 19688090
- SERBP1 (SERPINE1 mRNA binding protein 1): PMID 17637574

microRNA: hsa-miR-107
